Disease: Charcot-Marie-Tooth disease type 2B1
Species: Caenorhabditis elegans
Database: Alliance of Genome Resources disease annotations
Description: A Charcot-Marie-Tooth disease type 2 that has material basis in homozygous mutation in the lamin A/C gene (LMNA) on chromosome 1q22.
Identifier: DOID:0110156
Synonyms: autosomal recessive axonal CMT4C1; autosomal recessive Charcot-Marie-Tooth disease type 2B1; Charcot-Marie-Tooth disease, axonal, autosomal recessive, B1; CHARCOT-MARIE-TOOTH DISEASE, AXONAL, AUTOSOMAL RECESSIVE, TYPE 2B1; Charcot-Marie-Tooth disease, axonal, Type 2B1; Charcot-Marie-Tooth disease, neuronal, Type 2B1
Parent terms: is a Charcot-Marie-Tooth disease type 2; is a autosomal recessive disease; is a Laminopathies
Evidence codes: IEA electronic annotation

Associated genes (6):
- ifa-1 (Intermediate filament protein A;Intermediate filament protein ifa-1): implicated via orthology, IEA based on LMNA (Hsa)
- ifa-3 (Intermediate filament protein ifa-3): implicated via orthology, IEA based on LMNA (Hsa)
- ifb-2 (Intermediate filament protein ifb-2): implicated via orthology, IEA based on LMNA (Hsa)
- ifc-1 (Intermediate filament protein ifc-1): implicated via orthology, IEA based on LMNA (Hsa), Lmna (Mmu)
- lmn-1 (Lamin-1): implicated via orthology, IEA based on LMNA (Hsa), Lmna (Mmu)
- mua-6 (Intermediate filament protein ifa-2): implicated via orthology, IEA based on LMNA (Hsa)
